GO term: pattern recognition receptor activity
Species: Canis lupus familiaris
Database: Gene Ontology annotations
Description: Combining with a pathogen-associated molecular pattern (PAMP), a structure conserved among microbial species to initiate an innate immune response.
Identifier: GO:0038187
Synonyms: PRR; PRR activity
Parent terms: is a signaling receptor activity
Child terms with annotated genes: lipopolysaccharide immune receptor activity (5); peptidoglycan immune receptor activity (2); lipoteichoic acid immune receptor activity (1); double-stranded RNA immune receptor activity (1)
Aspect: molecular function
Evidence codes: IBA biological aspect of ancestor; IEA electronic annotation; ISS sequence or structural similarity

Genes annotated directly (1):
- TLR9 (toll like receptor 9): enables, IBA; IEA; ISS

Genes annotated directly: enables, IBA; IEA (7):
- ASGR1 (asialoglycoprotein receptor 1)
- C1QTNF6 (C1q and TNF related 6)
- CARD8 (caspase recruitment domain family member 8)
- NLRP1 (NLR family pyrin domain containing 1)
- NOD1 (nucleotide binding oligomerization domain containing 1)
- NOD2 (nucleotide binding oligomerization domain containing 2)
- TLR8 (toll like receptor 8)

Genes annotated directly: enables, IEA (10):
- CLEC12A (C-type lectin domain family 12 member A)
- CLEC7A (C-type lectin domain containing 7A)
- COLEC12 (collectin subfamily member 12)
- DHX16 (DEAH-box helicase 16)
- MSR1 (macrophage scavenger receptor 1)
- NLRP6 (NLR family pyrin domain containing 6)
- TLR2 (toll like receptor 2)
- TLR3 (toll like receptor 3)
- TLR5 (toll like receptor 5)
- TLR7 (toll like receptor 7)

Genes annotated directly: enables, IBA (6):
ASGR2, CLEC17A, CLEC4F, CLEC4G, LOC484865, PYCARD

Further genes annotated to more specific terms (7):
CD180, CD36, LY96, PGLYRP1, PGLYRP2, TLR1, TLR4
